Organism: Bos taurus
Source: Gene Ontology annotations
Aspect: biological process
Evidence codes: IEA electronic annotation; ISS sequence or structural similarity

Genes annotated directly (2):
- MAPK8IP2 (mitogen-activated protein kinase 8 interacting protein 2): involved in, IEA
- TMEM108 (transmembrane protein 108): involved in, ISS; IEA

Further genes annotated to more specific terms (8):
- ADRB2 (adrenoceptor beta 2)
- TMEM25 (transmembrane protein 25)
- LRRK2 (leucine rich repeat kinase 2)
- RELN (reelin)
- CUX2 (cut like homeobox 2)
- SHANK1 (SH3 and multiple ankyrin repeat domains 1)
- CBLN1 (cerebellin 1 precursor)
- NLGN2 (neuroligin 2)

GO term: modulation of excitatory postsynaptic potential
Any process that modulates the frequency, rate or extent of excitatory postsynaptic potential (EPSP). EPSP is a process that leads to a temporary increase in postsynaptic potential due to the flow of positively charged ions into the postsynaptic cell. The flow of ions that causes an EPSP is an excitatory postsynaptic current (EPSC) and makes it easier for the neuron to fire an action potential.
Identifier: GO:0098815
Parent terms: is a regulation of signal transduction; is a regulation of nervous system process; is a regulation of membrane potential; is a modulation of chemical synaptic transmission
Regulates: regulates excitatory postsynaptic potential
Child terms with annotated genes: regulation of mini excitatory postsynaptic potential (1); negative regulation of excitatory postsynaptic potential (3); positive regulation of excitatory postsynaptic potential (5)
